Organism: Homo sapiens
Source: BloodGen3 blood transcription modules
Method: co-expression across 16 blood transcriptome conditions

Genes (79):
GNB5 SLC30A5 TEX2 LOC653080 ZBTB17 IDNK SNUPN NNT BAZ1B DNAJC15 NAPB PTCD1 LEO1 SDHA CTLA4 POLR3K PSMA3 PTBP2 LMBR1 TSPAN18 LOC197135 CKS2 N4BP2L1 IKBKE MAN2C1
PLIN2 SERPINE2 NEMF ILKAP WDR70 ABCB7 PAFAH2 LOC642197 PHF19 GATD3 SS18L1 MRPL43 ACADM LOC654191 LOC388692 RRP7A EBP BARD1 MLH1 MED19 MRPL13 OAF DIP2A MRPL42 HS.279842 HS.536451
SLC11A2 RFC5 CNNM3 DGUOK TOMM34 PTS SRI SEC31A SS18 SETDB2 U2AF1L4 WDR11 NFATC1 TACO1 FYN APIP TSPAN14 TBC1D7 ADHFE1 ZNF589 MRPL52 STK36 DSTN PSMB5 TOP3B
RAP1GDS1 RECQL DCTN6

Module: M15.1
Module aggregate: A6
